Organism: Danio rerio
Source: ZFIN single-gene phenotypes, by affected structure or process
Aspect: biological process

Genes whose perturbation gives this phenotype (28):
- gnb1a (G protein subunit beta 1a): (disrupted) zf106Tg + MO2-gnb1a + MO4-tp53 ZDB-PUB-131204-3; (process quality) zf106Tg + MO2-gnb1a + MO4-tp53 ZDB-PUB-131204-3
- tnfrsf19 (tumor necrosis factor receptor superfamily, member 19): (process quality) zf106Tg + MO3-tnfrsf19 ZDB-PUB-140321-56
- mib1 (MIB E3 ubiquitin protein ligase 1): (delayed) mib1<ta52b/ta52b>; zf106Tg ZDB-PUB-171029-6; (process quality) mib1<ta52b/ta52b>; zf106Tg ZDB-PUB-171029-6
- esr1 (estrogen receptor 1): (process quality) WT + MO1-esr1 ZDB-PUB-100330-10; (decreased rate) ump1Tg; zf106Tg + MO1-esr1 ZDB-PUB-100330-10
- ackr3b (atypical chemokine receptor 3b): (disrupted) ackr3b<sa16/sa16>; zf106Tg ZDB-PUB-131113-17; (disrupted) zf106Tg + MO6-ackr3b ZDB-PUB-100702-1; (disrupted) zf106Tg + MO5-ackr3b ZDB-PUB-100702-1; 2 more
- sh3pxd2aa (SH3 and PX domains 2Aa): (arrested) zf106Tg + CRISPR1-sh3pxd2aa + CRISPR2-sh3pxd2aa ZDB-PUB-150327-2
- src (SRC proto-oncogene, non-receptor tyrosine kinase): (arrested) zf106Tg + CRISPR1-src + CRISPR2-src ZDB-PUB-150327-2
- ext2 (exostosin glycosyltransferase 2): (arrested) ext2<to79c/to79c>; zf106Tg ZDB-PUB-160713-12; (process quality) ext2<to79c/to79c>; zf106Tg ZDB-PUB-160713-12
- prnprs3 (prion protein, related sequence 3): (arrested) zf106Tg + MO5-prnprs3 ZDB-PUB-141202-5
- fbxo5 (F-box protein 5): (disrupted) fbxo5<x1/x1> ZDB-PUB-130514-1
- tgfb1a (transforming growth factor, beta 1a): (decreased rate) TU + MO4-tgfb1a ZDB-PUB-150122-10; (decreased rate) zf106Tg + MO4-tgfb1a ZDB-PUB-150122-10
- prpf4 (pre-mRNA splicing tri-snRNP complex factor PRPF4): (delayed) prpf4<tsu243Tg/tsu243Tg>; zf106Tg ZDB-PUB-180904-3; (decreased rate) prpf4<tsu243Tg/tsu243Tg> ZDB-PUB-180904-3
- cxcr4b (C-X-C motif chemokine receptor 4b): (disrupted) cxcr4b<t26035/t26035>; zf106Tg ZDB-PUB-100702-1; (disrupted) cxcr4b<t26035/t26035>; zf106Tg ZDB-PUB-131113-17; (process quality) cxcr4b<t26035/t26035> ZDB-PUB-100330-10; 1 more
- ngfrb (nerve growth factor receptor b): (process quality) zf106Tg + MO1-ngfrb ZDB-PUB-140321-56
- rspo3 (R-spondin 3): (process quality) zf106Tg + MO3-rspo3 + MO4-tp53 ZDB-PUB-130605-7
- sema3d (sema domain, immunoglobulin domain (Ig), short basic domain, secreted, (semaphorin) 3D): (decreased process quality) zf106Tg + MO2-sema3d ZDB-PUB-161102-8
- cxcl12a (C-X-C motif chemokine ligand 12a): (disrupted) WT + MO2-cxcl12a ZDB-PUB-101201-54; (process quality) zf106Tg + MO2-cxcl12a ZDB-PUB-100330-10; (process quality) WT + MO2-cxcl12a ZDB-PUB-100330-10; 2 more
- gpc4 (glypican 4): (process quality) gpc4<fr6/fr6>; zf106Tg ZDB-PUB-160920-9
- hoxb8a (homeobox B8a): (arrested) zf106Tg + MO2-hoxb8a ZDB-PUB-131105-7; (increased duration) zf106Tg + MO2-hoxb8a ZDB-PUB-131105-7; (delayed) zf106Tg + MO2-hoxb8a ZDB-PUB-131105-7
- ntrk2b (neurotrophic tyrosine kinase, receptor, type 2b): (process quality) sqet33mi23AEt; sqet33mi60AEt + MO1-ntrk2b ZDB-PUB-150311-9
- apc (APC regulator of WNT signaling pathway): (arrested) apc<hu745/hu745> ZDB-PUB-081114-13; (arrested) apc<zf134/zf134>; zf106Tg ZDB-PUB-111007-2
- tmie (transmembrane inner ear): (delayed) WT + MO1-tmie + MO2-tmie ZDB-PUB-080324-3
- itchb (itchy E3 ubiquitin protein ligase b): (process quality) zf106Tg + MO2-itchb + MO4-tp53 ZDB-PUB-141105-1
- ackr3a (atypical chemokine receptor 3a): (disrupted) zf106Tg + MO1-ackr3a + MO2-ackr3a ZDB-PUB-131113-17
- kremen1 (kringle containing transmembrane protein 1): (arrested) kremen1<nl10/nl10>; zf106Tg ZDB-PUB-140720-5; (arrested) zf106Tg + MO1-kremen1 ZDB-PUB-140720-5
- il17rd (interleukin 17 receptor D): (arrested) WT + MO1-il17rd ZDB-PUB-081114-13
- cdh4 (cadherin 4, type 1, R-cadherin (retinal)): (decreased rate) WT + MO1-cdh4 ZDB-PUB-070212-33
- lef1 (lymphoid enhancer binding factor 1): (process quality) zf106Tg + MO3-lef1 + MO4-tp53 ZDB-PUB-130605-7

Phenotype: posterior lateral line neuromast primordium migration
The migration of a relatively undifferentiated cell along the developing posterior lateral line, originating from cranial ectodermal placodes situated behind the ear. The neuromast primordium deposits proneuromasts along the lateral line, from which the neuromasts will develop.
Identifier: GO:0048920
Synonyms: PLL neuromast primordium migration
Parent terms: is a neuromast primordium migration; part of posterior lateral line development
